Organism: Homo sapiens
Source: Enrichr library DisGeNET
Set type: genes associated with a disease
Resource: https://www.disgenet.org

Genes (131):
ACP1, ADCY7, ADGRL2, AIS1, AITD1, ANKRD55, AP4B1-AS1, ARHGAP24, ATG16L1, ATXN2L, BACH2, BCL2L15, BTNL2, CARD9, CARINH, CCL3, CD226, CDKN2A, CFB, CLEC16A, CRB1, CTLA4, CXCL10, CXCL12, DICER1,
DNASE1, EBI3, ERAP1, ERAP2, ERBB3, FABP5, FAS, FCRL3, FLNB, FNBP1, FOXP3, FUT2, GNAO1, GNAS, GPR35, HAVCR2, HLA-A, HLA-DOA, HLA-DPB1, HLA-DQA1, HLA-DQB1, HLA-DQB2, HLA-DRB1, HLA-DRB6, HLA-DRB9,
HLA-G, HSPA1A, HSPA1B, HT, ICA1, IFNG, IGF2, IGF2-AS, IL10, IL12B, IL13, IL15, IL17A, IL17C, IL18, IL18R1, IL21, IL21-AS1, IL21R, IL22, IL23R, IL2RA, IL37, IL4, IL6,
INS, INS-IGF2, IRF8, ISG20, LGALS1, LGALS9, LINC00243, LINC01193, LINC01250, LOC105369230, LPP, LRRK2, LURAP1L, LURAP1L-AS1, MAFA, MAGI3, MBL2, MCL1, MIR3681HG, MTRR, NLRP1, NUDT10, PDE4B, PTCH1, PTGDS,
PTPN22, RAG2, RBM45, SLC26A4, SLC30A10, SLC30A8, SLC5A5, SMAD3, STAT4, SUMO4, SUOX, TAP2, TG, THRB, TLR10, TMSB4X, TNF, TNFAIP3, TNFRSF18, TNFRSF25, TNFSF15, TP73, TPO, TRAF1, TRIM31,
TRIM31-AS1, TSHR, VAV3, VDR, ZFAT, ZMIZ1

Gene list: Autoimmune thyroid disease
